Organism: Homo sapiens
Source: Harmonizome dataset PFOCR Pathway Figure Associations 2024
Set type: pathway
Association: protein-pathway associations extracted from figures in published literature
Measurement: association by literature curation

Genes (16):
- IRF9 (interferon regulatory factor 9)
- IFNAR2 (interferon alpha and beta receptor subunit 2)
- TLR7 (toll like receptor 7)
- MYD88 (MYD88 innate immune signal transduction adaptor)
- ISG15 (ISG15 ubiquitin like modifier)
- STAT1 (signal transducer and activator of transcription 1)
- IFNAR1 (interferon alpha and beta receptor subunit 1)
- TRIM25 (tripartite motif containing 25)
- STAT2 (signal transducer and activator of transcription 2)
- JAK1 (Janus kinase 1)
- MAVS (mitochondrial antiviral signaling protein)
- IRF7 (interferon regulatory factor 7)
- EIF2A (eukaryotic translation initiation factor 2A)
- IRF3 (interferon regulatory factor 3)
- TYK2 (tyrosine kinase 2)
- TLR3 (toll like receptor 3)

Gene set: PMC10875036__F5
IAV NS1 and SARS-CoV-2 Nsp1 antagonism of innate immune responses (Pathway Figure Optical Character Recognition, )
Study: PMC10875036
Link: https://pfocr.wikipathways.org/figures/PMC10875036__F5.html
